Organism: Homo sapiens
Source: Harmonizome dataset GO Molecular Function Annotations 2025
Set type: molecular function
Association: gene-molecular function associations from curated gene annotations
Measurement: association by literature curation

Genes (11):
- CTNS (cystinosin, lysosomal cystine transporter)
- SLC11A2 (solute carrier family 11 member 2)
- SLC39A10 (solute carrier family 39 member 10)
- SLC39A12 (solute carrier family 39 member 12)
- SLC39A14 (solute carrier family 39 member 14)
- SLC39A4 (solute carrier family 39 member 4)
- SLC39A5 (solute carrier family 39 member 5)
- SLC39A6 (solute carrier family 39 member 6)
- SLC39A8 (solute carrier family 39 member 8)
- SLC5A10 (solute carrier family 5 member 10)
- SLC6A20 (solute carrier family 6 member 20)

Gene set: solute:monoatomic cation symporter activity
Link: http://amigo.geneontology.org/amigo/term/GO:0015294
